Organism: Homo sapiens
Source: ChEA3 tissue library, breast
Content: genes co-expressed with the factor in samples of this tissue

Co-expressed genes (300):
OR8B6P, PIGHP1, RP11-341D18.6, RP11-747H12.5, SFT2D3, RP11-136H13.2, COX4I1P2, HERC3, HCLS1, RPSAP4, GFI1, RP1-168P16.3, RP11-411B10.4, PHF5AP1, NCAPH2, RPSAP42, ANGPT4, RPSAP18, CTC-250P20.2, OFD1P15Y, RP4-635A23.3, SYT11, ZNF735, NR1D1, EIF4EP4,
RPL17P2, MYL6P4, RPL17P44, RP11-77K12.1, RP11-24C14.1, THEM7P, ZNF807P, RP1-13D10.3, IL6STP1, F11R, RPL21P11, RP11-435F17.3, VN1R46P, HNRNPA1P34, RP11-574F21.3, OR8B7P, TPT1P7, RP3-399J4.4, AC064836.3, TAS2R62P, FRMD4B, TMEM221, RP4-725G10.3, RP11-635N19.2, RPSAP74,
ACAP1, CAMK4, RP4-614C10.3, CH17-13I23.1, RP11-226L15.1, KLRG1, CHIAP2, AC027612.3, RP11-290D2.5, RPSAP21, TPT1P14, RP11-97C18.1, TPT1P10, RP11-690I21.3, RP11-179H18.5, RPL23AP71, ELMO2, RP11-400K9.1, FOS, AC037459.4, RP13-235E23.1, ZNF408, HNRNPA1P21, RPL3P12, ZFP36,
ARMCX4, RP11-184C23.4, RPL3P7, RP11-481E4.1, RALGDS, JUN, HSPA8P11, RP11-697H10.1, RPL10AP3, RP1-317E23.6, RP11-404O13.4, PP2D1, RP11-325L12.5, SCARF1, ZNF479, SIK3, RP5-827C21.1, TMEM170A, ZNF610, RP11-618P13.1, SPATA21, RP11-397G5.2, RP11-956J14.2, SDCBPP3, PZP2P,
TPT1P2, PABPC1P9, BCL6, DDX59, USP12PY, VENTXP4, BCL7B, MTND5P2, SOCS3, XAB2, FOSB, RSPH4A, NECAP1, SPTBN5, RPL17P33, ACP4, ARL6IP1P2, BP-21201H5.1, AC109815.2, RP11-216N21.2, RPL32P34, MTCO1P24, MKRN9P, AC004158.1, RPL32P9,
KDM6B, TMUB1, RP11-216N21.1, RPS7P12, ARAP1, RP4-742C19.12, AC144530.1, RPL23AP11, KLF2, DUSP1, IL12RB1, EGR1, RP11-433P17.1, AC068491.3, GOLGA5P1, PPIAP15, RP1-203P18.1, NR4A1, RP11-137N23.1, XXYAC-YRM2136_A.2, TMCC3, CCDC9, CTD-2160D9.1, NUP210L, CTD-2349P21.1,
RP11-391L3.5, QRICH1, GRM6, RP11-574M7.2, RP11-383G10.3, TPT1P9, RP11-38C17.1, RP11-108F13.2, STAT5A, SEC31A, ZFP36L2, TBX21, SETD2, CCR8, CCR7, KRT17P6, RPL23AP55, DBN1, KMT2C, RP11-402L1.12, PTCH1, HSPH1, KLF6, MED11, ATXN2L,
BBIP1, ADRA2B, ABI3, NMUR1, GS1-531I17.3, RGCC, TSHZ2, NOTCH2P1, RP11-745A24.1, CARF, BRD1, PAPLN, STAT4, EHD4, RPS24P16, CCL23, NDOR1, ARHGEF15, API5P1, AC007969.5, MOV10L1, GZMA, PPARG, RPSAP47, RP11-646D13.1,
ABC7-42391500H16.4, EEF1DP1, KATNIP, RP11-624L12.1, CRTAM, RP13-726E6.2, AC092798.2, RPL23AP74, RPL3P3, HSFY2, AGPS, CLBA1, RP11-255H23.2, MGRN1, BCL2L11, MTCO1P11, PPIAP21, BTG2, PDE3B, RPSAP19, FO538757.1, CTD-2370N5.3, TPT1P5, NISCH, AC019050.1,
EXD3, SLX1B, RPL3P11, EEF1A1P38, PLK3, ADAD2, WASH3P, HLA-T, ZHX2, CSRNP1, CTD-3035D6.1, OR10Q1, AC007679.1, TMEM132C, FAM74A4, APOBEC3G, FYN, PLA2G15, RP11-592H6.3, RPSAP76, SLX1A, RP11-566K19.12, ARID5A, FAM53C, RPL23P10,
DLL4, PDE1B, AC005741.2, RP11-61L23.2, C11orf96, WASH6P, CDIPT, RASIP1, OR8B1P, DENND6A, SMIM35, ANKK1, NOP53, ZNF721, HIC2, RPL31P63, C19orf44, RPL3P10, SMCO1, AC015688.3, MEF2D, GVINP2, SERBP1P1, VAMP2, CNDP1,
ENG, LTBP4, PTDSS1, RPL7L1P3, NANOGNB, OR13Z2P, EGR2, RP11-613M5.2, PPP1R15A, AKAP8, RP1-290I10.2, TVP23CP1, RP11-693N9.2, NDUFS3, RP11-2C24.9, PPP1R1A, ADSS1, CD7, RP11-632K21.6, OR6K5P, SGK2, FMO1, ADAD1P2, RPS15P5, PLVAP

Transcription factor: JUNB (JunB proto-oncogene, AP-1 transcription factor subunit)
